# Arpp19

Organism: Mus musculus
Source: miEAA, NPInter mature

microRNAs (7):
mmu-miR-539-3p, mmu-miR-452-3p, mmu-miR-200c-3p, mmu-miR-682, mmu-miR-223-3p, mmu-miR-877-3p, mmu-miR-471-5p
